Organism: Homo sapiens
Source: ChEA3 tissue library, heart
Content: genes co-expressed with the factor in samples of this tissue

Co-expressed genes (300):
ZNF816 PARG IFT70B WDR89 ZNF518A CSNK1G1 SLC30A5 ROCK1 ZNF718 ZNF137P CASP8AP2 OBI1 ZNF845 CIBAR1 ZNF550 RP11-113D6.10 EXO5 IQCH PRIM2 KLRA1P KIF27 FUT4 TLCD4-RWDD3 ZNF337 ERCC8
JRK IFT70A BRI3BP CTD-2331H12.8 SUGT1 MTERF1 MRPS31P4 SCAMP1 FAM91A1 UBXN8 ALG10 ZNF267 ZKSCAN7 RP11-611O2.3 PRPF18 NFATC3 LRRC37BP1 ZNF286B DNAAF4 CTD-2116N17.1 SENP8 SYT16 ZNF512 VDAC1P8 BBS12
NBPF3 STRIP1 ZC3H10 PARGP1 RCAN3 TMEM260 AC092835.2 HSPA14 PDPK2P PDXDC1 IFT38 RP11-27I1.4 TAOK1 C1QTNF3-AMACR CREB1 ZNF154 USP3 CERS6 YTHDF3 ZFAT ZCCHC18 HAUS2 ZNF57 RAB40A ZNF23
NOL10 OR2C3 ELOA ZNF433 BPHL RP11-453E17.3 DGCR5 BMS1P4 ZNF883 BMS1 MED6 HSD3BP5 ALX3 RP11-295P9.13 RP11-467J12.4 SUZ12P1 NBPF1 POLR1E SLC25A51 ZRANB1 ALG1L2 RP11-206L10.8 RPSAP41 ANOS2P NKAPP1
CTD-2666L21.1 CC2D2B SMURF2P1 ATP6AP1L SHQ1 BMS1P2 FAM231D TPTE2P2 RP11-815J4.6 IQANK1 FSIP1 RPS4XP16 LASP1NB HAPSTR1 TRIM17 POLR1HASP NT5C1B SEC22B RP11-345P4.6 FAM187A HLA-L AC025335.1 DCP1A ACMSD ARMH1
FLVCR2 TSTD3P PLGLB2 SMG1P6 GNRHR AC093642.5 RPL23AP2 TPTE2P6 SUGT1P3 CDYL2 LRRC37A17P PDXDC2P RIOX1 LRRC8B VPS11 BAGE2 ATP6V0D2 UCHL3 RPL23AP53 RP11-553K23.2 DNAAF19 KCNJ13 CD99P1 PGA4 ATE1OSP
ATP13A4 RP11-507M3.1 RP11-795F19.5 ANKRD18DP FAM86EP KIZ GS1-114I9.3 CENPBD1P ENO4 BMS1P7 AF011889.5 RP11-834C11.7 ANKRD18EP MEI4 Z97634.3 TMED6 PIGBOS1 RP11-177B4.1 PTCHD3P1 SRP54-AS1 SCN1A PPP1R2 OR2A9P STPG4 CEP164P1
ATP2C2 RP11-848P1.9 LINC00674 SAXO2 GUCY2C ARHGEF38 ERMAP KDM4D RP11-497H16.7 CFAP47 AC010547.9 GFOD3P CLUHP3 TAS2R12P OVOS2P RP11-248C1.3 CYP4F11 C20orf204 ADAM21 RP11-50E11.2 SUGT1P1 SLC50A1 SYNJ2BP-COX16 CD27 RP11-495P10.10
TEX21P ERLEC1P1 ANKRD18CP WEE2 RAB28P5 GPR61 MRPS31P5 FXYD2 RCL1 CCDC148 TMEM128 ULK4P2 UGT2A3 REP15 AC002429.5 OR7E126P GHRL ZBTB45P1 CICP16 AC009120.3 SORD2P NBPF12 KRTAP5-11 MLEC BMS1P22
PPIEL SEPTIN14P19 SLITRK5 C10orf143 RP1-274L7.4 AC108938.5 UGT2B7 EIF4ENIF1 LA16C-306E5.2 GLUD1P2 GLUD1P3 MIPEPP3 FBXW10B FAM86HP INHCAP LRTM3 RP1-283E3.4 PTPRVP KDM8 FAM91A3P AC016582.2 RP11-353N4.5 LRRC74BNL RP11-848G14.2 PFN1P6
ST7 DFFBP1 KCNE3 GS1-259H13.13 MGAM2 GPN1 RP3-454G6.2 GOLGA8M RP11-343C2.9 C4BPA RP11-1277A3.2 MOSMO ZBTB32 RP11-108M9.5 CTD-2547E10.6 RP11-403I13.4 H2BP1 DMBT1 ZNF761 DPYS ACKR5 RP11-55J15.2 SPINK7 RP4-777O23.3 RBBP4P2
HCG27 SERGEF ENPP7P4 RP11-1280N14.3 OAZ3 ANKRD20A5P HSD3B1 C3orf80 PRSS51 FAM182B OR2A1 MKRN3 KCNE2 TBC1D26 RP4-614O4.11 RPL23AP87 AC004381.8 RP1 DEFB109D SPTLC1P1 CCDC192 PGBD4P3 GJA9 BEST4 RP3-465N24.5

Transcription factor: ZNF322 (zinc finger protein 322)
